Disease: carbamoyl phosphate synthetase I deficiency disease
Species: Xenopus tropicalis
Database: Alliance of Genome Resources disease annotations
Description: A urea cycle disorder that involves accumulation of ammonia in the blood.
Identifier: DOID:9280
Synonyms: Carbamoyl Phosphate Synthase (Ammonia) Deficiency Disease; carbamoyl phosphate synthase 1 deficiency; carbamoyl phosphate synthase 1 deficiency disease; Carbamoyl Phosphate Synthase 1 Deficiency Disease (Ornithine Carbamoyl Phosphate Deficiency); CARBAMOYL-PHOSPHATE SYNTHASE I DEFICIENCY; Carbamoyl-Phosphate Synthase I Deficiency Disease (Ornithine Carbamoyl Phosphate Deficiency)
Parent terms: is a autosomal recessive disease; is a mitochondrial metabolism disease; is a urea cycle disorder
Evidence codes: IEA electronic annotation

Associated genes (2):
- cad (carbamoyl-phosphate synthetase 2, aspartate transcarbamylase, and dihydroorotase): implicated via orthology, IEA based on pyr-1 (Cel)
- cps1 (carbamoyl-phosphate synthase 1): implicated via orthology, IEA based on CPS1 (Hsa), Cps1 (Mmu)
